Organism: Homo sapiens
Source: Enrichr library Enrichr Users Contributed Lists 2020
Set type: gene lists contributed by users
Resource: https://maayanlab.cloud/Enrichr

Genes (818):
EIF5A2, IL22RA1, OSGEPL1, PAK1, GAREM2, IGHV1OR15-1, FMO3, TMEM126A, LGI3, PRR16, LILRA2, NCBP2, PIEZO2, AMN1, CCL3L3, ENOX1, LRRC75B, LILRA3, IFNA17, OLFM3, GRM1, KLF15, LPAR3, NCAM2, PDE11A,
TAS2R45, ZNF385B, ZNF687, DEUP1, GLRB, PRKAB1, TIMP3, CYP7A1, NDRG2, ENKD1, KCTD4, PANX1, IFNA16, LRRC8B, RABIF, CHRM4, NHSL1, OTUD5, SLC22A7, PLGRKT, OSGIN1, CYLC2, WIPI2, FBXO31, MAP3K7CL,
METAP1D, SPAG1, JKAMP, TOPBP1, DACT2, ERICH6B, HACD2, SMARCE1, BMPER, TACR3, ACAA2, LOXL4, WDR43, IGHV1-24, CTSS, PARP16, SLC11A2, KDF1, PAFAH2, LIFR, TAS2R31, WNT10A, ATP10B, LAMA3, CA10,
GNA11, FCGR2A, GLIPR1, AXDND1, DUSP9, MAGEE1, SLC44A3, RIT1, SLC6A15, LILRA4, IL17A, DNAH5, SLC25A31, ZNF282, MYOM2, NR4A3, ZNF608, MRGPRX4, SLC35G6, CHMP4C, CNKSR2, EPCAM, MCAM, GPKOW, APMAP,
TMEM144, IGHV1-69, IGHV1-45, SLITRK5, ANKS1A, RXRG, WDR72, PRKAG1, AMOTL1, RB1, COL17A1, CCDC102A, LILRB2, GABRQ, SMC1B, AZI2, UNC79, HOXC8, LCA5L, RGS5, TAS2R16, DKK2, COX10, CPSF6, FAM163A,
MSTN, CCNY, CCL3, RASSF6, ZFP91, STRN3, ZBTB7B, ZFPM1, FOXN4, TMEM37, ZNF12, SIRPA, MLANA, NOD2, GATA5, GTF3C4, BPIFA3, PTGER3, KCNB2, NOL10, UBE2M, PATJ, SUSD5, SLC26A8, BRS3,
BAZ2B, HCFC1R1, EXTL3, BAZ2A, TIGAR, CFAP144P1, ZC3H12C, ATP2A2, IFNA1, BBS10, CNKSR3, TYR, EPS8L1, ANKRD34A, PHF3, TMEM184B, DMXL1, CMTM4, PPP1R16A, ADH7, HHAT, NEK11, OGN, HPGD, LIM2,
IER5L, ZNF219, ANXA8, CHAF1B, ZDHHC3, ANKRD54, FUZ, PRPH, KRTAP9-7, HTRA1, C1GALT1, MMP15, ATP6V1E2, ERCC4, PTPN13, TRPM6, DACT3, TAS2R36, IFNA5, PLTP, RLN2, RFC3, ATP1B1, SCARB2, KLHL35,
RAD9B, MS4A6A, TMEM129, CCDC66, OR10T2, NIPSNAP3B, IFNA2, OR8D1, ERCC6, OR2T12, LIG4, NEUROD4, PTTG1IP, SH2B2, PDE2A, CFAP144, FLT3, TBX18, DLX5, MS4A3, RFTN2, CLEC4C, HVCN1, ZNF184, SLC9A6,
CXCL1, ARL10, CRACR2A, KRTAP9-8, MAP4K4, MTFR1, GRPEL1, SMLR1, KIAA0930, SLC71A2, KREMEN1, KRTAP9-4, EID1, AHSP, SMAD7, CLDN16, MORN5, CRAMP1, P4HB, TRIO, CBLB, CMC2, GGACT, CARD9, CX3CR1,
WIF1, SRPX, SYS1, SCUBE3, FBXO39, TMEM41A, STAT1, PTPN14, TM7SF3, OR2T8, BORCS7, TNFRSF12A, BTAF1, PRDX6, RASSF10, GRIN2B, NCAN, LILRB5, SERPINC1, NMI, EXTL2, COMMD8, ATP13A5, TECTA, MRGPRX3,
TAS2R19, F2R, TMEM255A, PIGN, NANOS1, HGSNAT, ARHGAP28, SMG9, TLR2, CERS3, FTMT, RBMXL2, SPATA32, KANK2, ATMIN, TMEM106B, IGHV1-2, ITPK1, CCDC171, ATRNL1, BAX, UBE3C, MCFD2, HFM1, MAGI1,
AP5M1, CR2, FIP1L1, COL12A1, CCDC30, IFNA13, EXOG, SLC26A4, ZNF771, LRRC74B, ZNF471, KRTAP9-6, SRP54, CCL18, ADAM12, RCC2, SNX33, NFIX, TIMP4, ELOVL6, KCNE4, FTH1P19, ZNF688, TAC1, DHODH,
NIPSNAP3A, PLA2G4A, ZSCAN4, RRAGB, TAS2R30, NANP, CCDC158, EPS8L2, ATG4A, NPHP1, PDGFRA, DLGAP2, TP53I11, CDK6, SLC35G5, ZNF354A, ATP6V1C1, BAG2, TEDDM1, TLX1, NUDT12, FOXD1, NPSR1, BRF2, MRGPRX2,
FUCA1, SEMA4F, GNPDA1, GCG, MRPL42, CALR, TAAR6, RNF44, HSPA4, TMPRSS11A, PGM3, BBS7, SPZ1, CACYBP, DTL, THUMPD2, DHFR, EXOC6B, GREB1, IGHV1-18, PCDHA9, KRTAP9-9, CADM2, CLN8, CYSLTR1,
USP46, ZBTB38, KCTD19, BBS12, ADAM10, HPSE2, CCT5, LGR5, TUBA1C, TMEM154, GLOD5, ZBTB2, CGNL1, HCN1, CCDC71, PYGL, RHOBTB2, AASDH, DYNLRB2, OTUD7B, CBR1, GFOD1, AGO4, MARCKS, PRDM6,
ONECUT2, TRIM68, HNF4G, PRELID3B, DYNC2H1, CHL1, TMCC1, ING5, ZBTB14, EPDR1, IGHV1-46, SEMA6A, S100A1, DPP9, HK1, FAM171B, GPR82, SLC45A2, ST3GAL6, WNT10B, HMBS, SLC35F3, LDLRAD3, RPP25L, NTNG2,
CD5L, CPXCR1, ZC2HC1C, KCNJ8, CXCL3, NWD2, B4GALNT4, AQP6, CFI, TAS2R46, PCDHB10, NUDT9, PURB, CFTR, ALDH7A1, GOLIM4, ZCRB1, ADAM9, JADE1, MASP1, MRPL37, RAB38, ADAM5, MEP1A, RELN,
HYKK, ZC3H10, XPR1, OR6Y1, PFKM, CAPN12, IFNA21, CADM4, BCL2A1, DHFR2, ATXN2L, KCNV1, QRFPR, LIN28A, ATP2B3, CLEC1A, CEP290, BACE2, TNFRSF8, TPP1, KCNIP2, RSPO2, ZMAT3, LILRA6, RPL27A,
CDCA4, DYNLL1, OR8B8, IFNA8, IFNA4, NUSAP1, CRKL, OR5P3, MZT1, GPD2, MPDU1, PDP2, CAMKK2, PLS3, VILL, PRSS27, IFFO2, ANKS1B, SHD, SLC45A1, SUCLG1, TNNI3, PRR22, IL13, ABLIM3,
HRK, KCNJ4, TADA2A, TMEM44, PI4K2A, MS4A14, ODF2, CCDC178, PVR, CKLF, FKBP6, PLEKHM2, PEX7, UTP11, ABCC5, OPRM1, TRMT112, HDDC2, SAMD9L, SLC19A2, SGPP1, SLC26A3, WFDC11, SEPHS2, TAS2R33,
PPT1, MRPL33, GNAI3, SLC9B2, OLR1, IFNA7, IGHV1-8, KANSL1L, CLDN1, SRI, RPA1, RLN3, CASP3, NYAP1, MYRIP, GPR162, LRPPRC, RTP4, LAMTOR5, PCDHGB8P, INPP5A, MRPS2, GABRG1, PFDN1, CLYBL,
FAM32A, COL5A2, OAS3, CCDC169-SOHLH2, HERC6, PLIN5, DLX1, NPR2, IL1A, GRK2, FAF2, DYRK1A, SNRPC, CFAP46, USP27X, IGHV1-3, DYDC2, TCF4, UNC5D, KRTAP9-3, NRF1, B2M, FKBP2, PPME1, CKS2,
ULBP3, SCG3, SLCO1A2, CXCL13, S1PR1, PTP4A3, ANKS3, ACHE, ODC1, BMP2, ST7, UCN, RAB10, SEC13, PEG10, ARL13B, KIAA1217, PYGB, KTI12, ZC3H14, CARMIL1, HDAC8, ULBP1, OR2T33, CACNG5,
ATP6V0A2, ZNF880, PKDCC, IGHV1OR15-9, SLC35F6, RIC8B, MOCOS, SLC18A1, MRPS16, PEPD, ZFAND1, APBB2, SC5D, PRKAR2B, SSR3, IGHV1-69D, LMOD1, AGPS, MOB3C, IFNA6, TAS2R42, NAIF1, TEX13B, CPSF7, MIS18A,
PBX3, IMPACT, ADGRV1, CXCL10, OR51B2, MRPL19, SRRM3, BCAR3, CCL3L1, LILRA1, ZFYVE21, PPP2R3A, BARX1, CXCL2, DNAJA3, MCTP2, KCNJ5, CCDC170, CCDC110, A2M, EMC6, HOXD1, TMED4, NR1I2, TFAP2B,
NEO1, TYW5, AOC2, RLN1, VEGFD, SCARF2, ZNF24, STK32A, SLC35G4, BHLHE41, PLD5, RIPPLY2, TUB, PCDHB9, CORO2B, PRICKLE2, OSTC, NOS1AP, ULBP2, KCTD20, UAP1L1, ITGB6, NOVA2, MS4A6E, BEX4,
VAMP3, MMP12, NEK1, FRMD3, METTL21C, IL1RAP, ANXA5, NCBP2L, RGS9, ZMPSTE24, CMTR2, OR6N1, PSMA1, EPB41L1, PAK5, KRTAP9-2, SLC12A1, TAS2R20, IGHV1-69-2, ATP6AP2, SOHLH2, MST1, FTHL17, CCL28, TF,
FAM76B, TMEM26, PAQR6, ANXA8L1, ZIC2, CD47, CHST9, ZCCHC4, CPM, TMEM254, NFXL1, RNLS, CLCN6, IGHV1OR21-1, STT3B, RMND5B, SLC35G2, TMEM41B, ZFP69, SORT1, POC1A, TRAM2, GABPB2, TM2D2, AP1S2,
LONRF1, KPNB1, TOR4A, PCOLCE2, BCORL1, SNAPC5, RORB, ESD, MST1L, IGHV1-58, LILRB1, GPR158, AVPR1A, ATP6V1C2, OXSM, SPIN1, ZSWIM2, B4GAT1, UNC5C, SERPINA2, MED7, IFNA10, PUS10, LRP4, MRPL51,
KCNH7, MCHR1, MTHFR, ADH4, TOMM34, CERS4, SEC14L1, HAO2, TAS2R43, TBCC, CYP27A1, OFCC1, GTF2H3, DNMT3B, RGL3, MTHFSD, IGHV1-38-4, MRPS6, LCA5, NEUROG3, RAD21, UBE2J2, XK, NIT1, IL25,
NMT2, RIC1, B4GALT5, TAS2R50, PARP12, SLC2A12, KIAA1671, ACE2, BTBD16, TPRKB, SPO11, DACH2, LIN7A, ACSL3, TNFRSF11A, IFNA14, TMEM258, ACOX3, KCTD18, PTEN, IFNE, DIP2B, GNE, ME3, ETHE1,
SELENOW, LZTS1, MRPL52, CDH17, UBE2Q2, IFT22, LRP6, OR4A15, MMP2, RGS6, SLC6A3, DAP, SLC16A6, PAICS, SLC35G3, COL1A2, HMGCS1, CHURC1

Gene list: melanoma group L upregulated genes
